Organism: Rattus norvegicus
Source: Rat Genome Database disease ontology annotations
Evidence codes: ISO sequence orthology; ISS sequence or structural similarity

Genes annotated directly (13):
- Nfkb1 (nuclear factor kappa B subunit 1): susceptibility, ISO PMID:22170554
- Zeb1 (zinc finger E-box binding homeobox 1): ISS from MouseDO
- Ifnl1 (interferon, lambda 1): ISO PMID:29990995
- Klrk1 (killer cell lectin like receptor K1): susceptibility, ISO PMID:22170554
- Tnfrsf18 (TNF receptor superfamily member 18): ISO PMID:20945034 | disease progression, ISO PMID:28101786
- Il21 (interleukin 21): ISO PMID:28378248
- RT1-Bb (RT1 class II, locus Bb): susceptibility, ISO PMID:25729550
- Foxp3 (forkhead box P3): ISO PMID:20945034 | disease progression, ISO PMID:28101786
- Mmp2 (matrix metallopeptidase 2): ISO PMID:10464559
- Hnrnpa1 (heterogeneous nuclear ribonucleoprotein A1): ISO PMID:11984596
- C3 (complement C3): ISO PMID:7561187
- Ctla4 (cytotoxic T-lymphocyte-associated protein 4): ISO PMID:20945034
- Il27 (interleukin 27): ISO PMID:24041428

Disease: HTLV-1-associated myelopathy/tropical spastic paraparesis
A viral infectious disease that results in inflammation located in spinal cord, has material basis in human T-cell leukemia virus type 1 (Deltaretrovirus priTlym1), which is transmitted by sexual contact, and transmitted by breast feeding. The infection has symptom spastic weakness of both legs, has symptom muscle stiffness, has symptom sensory disturbance, and has symptom spasms.
Identifier: DOID:321
Synonyms: familial spastic paraparesis, HTLV-1-associated; HAM; HAM/TSP; HTLV-1-associated myelopathy; HTLV-1-associated myelopathy/tropical spastic paraparesis; HTLV-associated myelopathy
Parent terms: is a myelitis; is a Spastic Paraparesis; is a HTLV-I Infections
